Organism: Mus musculus
Source: miEAA, GO Annotations indirect mature

microRNAs (35):
- mmu-miR-5128
- mmu-miR-539-3p
- mmu-miR-20b-5p
- mmu-miR-17-5p
- mmu-miR-93-5p
- mmu-miR-29b-3p
- mmu-miR-499-5p
- mmu-miR-712-5p
- mmu-miR-466f-3p
- mmu-miR-20a-5p
- mmu-miR-362-3p
- mmu-miR-466d-5p
- mmu-miR-150-5p
- mmu-miR-17-3p
- mmu-miR-23b-3p
- mmu-miR-466i-3p
- mmu-miR-340-5p
- mmu-miR-194-5p
- mmu-miR-16-5p
- mmu-miR-466k
- mmu-miR-3108-5p
- mmu-miR-23a-3p
- mmu-miR-1897-3p
- mmu-miR-205-5p
- mmu-miR-329-3p
- mmu-miR-106a-5p
- mmu-miR-126a-3p
- mmu-miR-381-3p
- mmu-miR-15a-5p
- mmu-miR-146a-5p
- mmu-miR-653-5p
- mmu-miR-466l-5p
- mmu-miR-455-3p
- mmu-miR-466i-5p
- mmu-miR-181a-5p

microRNA set: regulation of hematopoietic progenitor cell differentiation (GO:1901532)
